# MXD3 (MAX dimerization protein 3)

Organism: Homo sapiens
Source: ChEA3 tissue library, lung
Content: genes co-expressed with the factor in samples of this tissue

Co-expressed genes (300):
ZNF428, GATC, LSMEM2, DDTL, CHCHD1, CCDC34, RPLP1, CIMIP2A, RNASEH2C, PCLAF, RUMY1, GPATCH4, RPS28, ANP32B, HMGB1P5, POLR2J, TBCA, FAM86JP, BRICD5, CETN3, RP11-603J24.9, CENPW, CHTOP, GS1-393G12.13, CAPN12,
PTMA, RPL27A, ZMAT2, SNF8, TMEM200B, MYL6B, BAIAP3, HINT1, NSUN5P2, EIF3J, SNRPF, TTF2, CDT1, UBALD2, RP11-552F3.12, CASKIN1, TSEN34, B4GALT2, SNRPD1, SPOUT1, BIRC5, HMGB1P20, ZNF602P, CTB-47B11.1, SNRPD3,
DDT, RP11-65E22.2, RP11-529J17.3, CISD1, UBE2S, TMEM223, CBX3P9, RP11-700P18.2, UQCC2, RP11-90H3.2, CKS1BP3, COX17, RPS19P3, RPS27A, NACA4P, C1orf35, ATP5MG, TMEM53, RAB13, CNTD1, HMGB1P11, RPL23P2, POLR2E, TIMM13, CIAO3,
UQCC5, HOXC6, HYPK, MND1, SNX22, PRMT1, PTCD1, GINS2, COX5A, HSP90AB2P, TXNL4A, GPS2, SETD6, AC104306.1, EMC8, HOXA3, RFXAP, RP11-172F4.2, DYNLT2B, ARPC5L, NUP93, TRAPPC2L, NCLN, CENPA, P2RX5-TAX1BP3,
TEDC2, LSM4, TBC1D3I, PFN1P1, COX20, MRPL51, CENPS, POC1A, ATP5MC3, JPT1, PSMC5, BTF3L4, FOXP3, RPL5P5, RAD9A, IL18BP, RPS14, ATP6V1C2, GCC1, MRPL33, CISD3, EIF5AL1, RPL5P22, SEPTIN7P7, TXNDC17,
SEC61A2, SNRPE, APC2, ARFRP1, ISY1, MMACHC, POP5, SRR, EID2, PSMC1, PXMP2, RCCD1, DSN1, DUT, PGP, SNRPB2, EMC3-AS1, RPS19, LRRC75A, CBARP, SNRPG, G2E3, AP000568.2, PIN4, DHFR,
RAN, YY2, RPL36A, TOMM40, SKA2, SPDYA, RAE1, UBOX5, RP11-356M20.2, WBP11P1, MZT2B, CHAF1A, AP4M1, CLCN2, RP11-425L10.1, RHNO1, RP11-468E2.2, AURKAIP1, MVK, DNAJC25, RPL22L1, NSUN5, NAA10, NDUFAF2, UBR7,
UQCRB, FSCN3, SLC30A3, CCNQ, IFT22, ANKRD19P, CLSPN, RP11-364B6.2, NOX1, ELAVL1, GID8, MRPL23, TOMM22, STOML2, SLC24A5, GTSE1, MCM5, DUS4L, MRGBP, PDAP1, RP11-315D16.2, PAQR4, ZWINT, RP11-134F2.7, UBE2R2,
TIMELESS, PMFBP1, HOXC9, THG1L, RP4-800G7.2, CTC-559E9.6, CENPH, KIF22, CALM2P2, EIF3K, EEF1DP5, AC016549.1, GSTM5, MRPL20, RFX1, CHCHD10, ECI1, FANCG, KHSRP, RPS23, ATP5IF1, CTC-479C5.12, NASP, RP11-124L9.2, UQCC6,
INCENP, PHOX2A, KRI1, THOP1, RP11-643G16.4, EMG1, UQCC3, BCL2L12, EME1, METRN, ZNF44, METAP2, TIMMDC1, NUSAP1, RP11-397E7.2, TREX2, RPS3, ITGB1BP1, KCTD17, CPSF4, NSDHL, PABPN1, TMEM258, PRICKLE4, GTF2F2,
SAMD1, OXLD1, GINS3, UBE2T, ALKBH4, RPL5P29, GADD45GIP1, TRMT10C, RP11-330M2.4, TTC32, COXFA4L3, DTYMK, SPC24, RP11-397G17.1, ZNF48, TK1, LSM7, RUMY4, CDCA5, PTGES2, GSS, WIPI2, PKMYT1, PSMD9, TEDC1,
UBE2I, COX19, LSM8, PGRMC2, LSM3, MMAB, RAC1, TUBA1C, RANBP1, BOLA3, FKBP3, MESP1, ATP5MJ, DLX3, PTRHD1, ASF1B, CDCA8, PPM1G, MRPL12, ZNF696, EIF2S2, SEM1, TMEM79, CNP, ZNF589
